Set: GOBP_REGULATION_OF_T_CELL_TOLERANCE_INDUCTION
Species: Mus musculus
Database: MSigDB 2026.2.Mm, GO biological process
Description: regulation of T cell tolerance induction
Exact source: GO:0002664

Members (13):
- Foxp3 (forkhead box P3)
- Itch (itchy, E3 ubiquitin protein ligase)
- Cd86 (CD86 antigen)
- Nr5a2 (nuclear receptor subfamily 5, group A, member 2)
- Il2ra (interleukin 2 receptor, alpha chain)
- Phlpp1 (PH domain and leucine rich repeat protein phosphatase 1)
- Cblb (Cbl proto-oncogene b)
- Ido1 (indoleamine 2,3-dioxygenase 1)
- Tgfbr2 (transforming growth factor, beta receptor II)
- Runx1 (runt related transcription factor 1)
- Tnfrsf14 (tumor necrosis factor receptor superfamily, member 14 (herpesvirus entry mediator))
- Btla (B and T lymphocyte associated)
- Cd3e (CD3 antigen, epsilon polypeptide)
